SLC25A17 (Homo sapiens): relations recorded in curated interaction databases

SLC25A17 interacts with AKAP1 (BioGRID) [PMID 34079125]; AQP3 (BioGRID) [PMID 33961781]; ARID4B (BioGRID) [PMID 35271311]; ATP2A1 (BioGRID) [PMID 33961781]; BSCL2 (BioGRID) [PMID 33961781]; C3AR1 (IntAct/BioGRID) [PMID 28514442, 33961781]; CD80 (BioGRID) [PMID 33961781]; CMTM5 (BioGRID) [PMID 33961781]; CNPY2 (HPRD) [PMID 12826659]; CRELD1 (BioGRID) [PMID 33961781]; CTLA4 (BioGRID) [PMID 33961781]; CUL3 (BioGRID) [PMID 35563538]; E2F1 (BIND) [PMID 12808131]; EIF3F (BioGRID) [PMID 26186194]; ERGIC3 (BioGRID) [PMID 26186194]; ESYT2 (BioGRID) [PMID 22939629]; EVPL (BioGRID) [PMID 22939629]; FUT8 (BioGRID) [PMID 22939629]; GNAI2 (BioGRID) [PMID 26186194]; GPR12 (BioGRID) [PMID 33961781]; GPR182 (BioGRID) [PMID 33961781]; HECW2 (BioGRID) [PMID 24163370]; HNRNPU (BioGRID) [PMID 22939629]; HNRNPUL2 (BioGRID) [PMID 22939629]; IGHM (BioGRID) [PMID 33961781].
SLC25A17 interacts with ILF3 (BioGRID) [PMID 22939629]; KLRD1 (BioGRID) [PMID 33961781]; LDLRAD1 (BioGRID) [PMID 33961781]; LRRC8B (IntAct/BioGRID) [PMID 28514442, 33961781]; MAGEA8 (BioGRID) [PMID 33961781]; MEOX2 (BioGRID) [PMID 32296183]; MGARP (BioGRID) [PMID 33961781]; MLX (HPRD) [PMID 11073985]; MOV10 (BioGRID) [PMID 22658674]; NPY2R (IntAct/BioGRID) [PMID 28514442, 33961781]; NXF1 (BioGRID) [PMID 22658674]; PBXIP1 (BioGRID) [PMID 33961781]; PEX19 (IntAct/BioGRID/HPRD) [PMID 10704444, 11402059, 14709540]; PTGFRN (BioGRID) [PMID 35271311]; PTH1R (BioGRID) [PMID 26186194]; RANBP6 (IntAct/BioGRID) [PMID 28514442, 33961781]; RHOA (BioGRID) [PMID 31871319]; SAMM50 (BioGRID) [PMID 22939629]; SCGB2A2 (IntAct/BioGRID) [PMID 28514442]; SGCA (BioGRID) [PMID 26186194]; SLC11A2 (BioGRID) [PMID 33961781]; SLC18A2 (BioGRID) [PMID 33961781]; SLC1A1 (IntAct/BioGRID) [PMID 28514442]; SLC22A4 (BioGRID) [PMID 33961781]; SLC26A6 (BioGRID) [PMID 33961781].
SLC25A17 interacts with SLC39A12 (IntAct/BioGRID) [PMID 28514442, 33961781]; SLC39A4 (BioGRID) [PMID 26186194]; SLC39A9 (IntAct/BioGRID) [PMID 28514442, 33961781]; SLC5A6 (BioGRID) [PMID 33961781]; SV2A (BioGRID) [PMID 33961781]; TCTN3 (IntAct/BioGRID) [PMID 26638075]; TM4SF5 (BioGRID) [PMID 33961781]; TMCO3 (IntAct/BioGRID) [PMID 28514442, 33961781]; TMEM59 (BioGRID) [PMID 33961781]; TRIM67 (BioGRID) [PMID 36215168]; TSPAN15 (BioGRID) [PMID 33961781]; TSPAN8 (BioGRID) [PMID 33961781]; TTYH1 (BioGRID) [PMID 33961781]; UQCRB (BioGRID) [PMID 22939629]; VIPR1 (IntAct/BioGRID) [PMID 28514442, 33961781]; VSIG1 (IntAct/BioGRID) [PMID 28514442, 33961781]; YWHAB (HPRD) [PMID 12446771].